Organism: Homo sapiens
Source: miEAA, GO Annotations indirect mature

microRNAs (2):
hsa-miR-335-5p, hsa-miR-744-5p

microRNA set: protein-glucosylgalactosylhydroxylysine glucosidase activity (GO:0047402)
